X-linked female restricted facial dysmorphism-short stature-choanal atresia-intellectual disability
Homo sapiens, Orphanet rare diseases and associated genes

A rare genetic multiple congenital anomalies/dysmorphic syndrome characterized by global developmental delay, intellectual disability, and dysmorphic facial features (such as facial asymmetry, prominent forehead, short palpebral fissures, low nasal bridge, smooth and long philtrum, thin upper lip, and low-set, posteriorly rotated, dysplastic ears), exclusively affecting females. Additional reported manifestations include short stature, choanal atresia, scoliosis, congenital ocular, dental, cardiac, and urogenital anomalies, as well as hypotonia, seizures, and structural brain abnormalities, among others.

Identifier: ORPHA:480880
Parent terms: is a Malformation syndrome with short stature; is a Multiple congenital anomalies/dysmorphic syndrome-intellectual disability; is a Genetic multiple congenital anomalies/dysmorphic syndrome-intellectual disability; is a Genetic malformation syndrome with short stature

Associated genes (1):
- USP9X (ubiquitin specific peptidase 9 X-linked): disease-causing germline mutation(s) (loss of function), PMID:26833328
